Organism: Homo sapiens
Source: Gene Ontology annotations
Aspect: molecular function
Evidence codes: EXP inferred from experiment; IBA biological aspect of ancestor; IDA direct assay; IEA electronic annotation; TAS traceable author statement

Genes annotated directly (2):
- DTYMK: enables, IDA PMID:12614151; EXP PMID:2017365; EXP PMID:34918187; TAS PMID:8024690; 3 more
- CMPK2: enables, IEA

GO term: dTMP kinase activity
Catalysis of the reaction: dTMP + ATP = dTDP + ADP.
Identifier: GO:0004798
Synonyms: thymidylate kinase activity
Parent terms: is a deoxynucleoside phosphate kinase activity, ATP as phosphate donor
